Organism: Homo sapiens
Source: ChEA3 tissue library, retina
Content: genes co-expressed with the factor in samples of this tissue

Co-expressed genes (300):
AXIN1, MYBBP1A, DVL1, FLII, CCDC137, DHX37, IRAK1, VARS1, PYCR1, CAPN15, CTU2, DAZAP1, EIF4EBP1, TICAM1, TRABD, RGS19, DGKZ, EIF2S2, PDF, CEBPB, LRRC59, ATAD3A, MAFG, ADAT3, ARRDC2,
GNB1L, EIF5A, SENP3, LONP1, WDR4, VASP, PVR, MID1IP1, IFRD2, CLUH, TEAD4, XPO6, SLC35A2, ATG101, UBE2S, ADISSP, CSK, REEP4, C17orf67, PPAN, CTU1, GARS1, PPP4C, CHMP4C, TIMM44,
DPP9, GRWD1, SHMT2, BOP1, CDT1, GNB2, MAPK12, SPR, PPP6R1, RPS2, MLX, PIEZO1, UBE3C, SLC52A2, TMPRSS9, NCLN, EPHA2, ITPKA, MYO1C, TOMM40, AMDHD2, TWF2, SLC25A43, CANT1, EPOP,
CLIC1, ELK1, UBE2J2, WDR46, SACK1G, PLEKHF1, PKN1, NR2C2AP, POLD1, CPNE7, GCN1, SIRT6, ANKRD11, FTSJ1, IQGAP1, NOL6, PXDC1, TRIM11, ESYT1, PFN1, SHKBP1, INTS1, RANGAP1, ENTR1, CTTN,
COLGALT1, REXO1, NOC2L, ZDHHC7, ITPA, ABCF2, SP6, MYDGF, CUL4A, ARPC1B, EIF3B, SAE1, DDX21, GSPT1, TPM3, RPUSD1, LAMP1, RRP12, TYK2, RAB8A, MTHFD1L, PPM1F, ISG15, BATF3, PLCB3,
PSAT1, EIF4G1, ICAM3, ELL, SPATA2L, SH2D5, ULBP2, NTMT1, PIM3, PCK2, ASL, TNIP2, MRM1, MAFK, ELAC2, CBARP, PTBP1, MED10, IARS1, PRPF31, FPGS, NIPA2, SLC35F2, MAP2K3, ARHGEF2,
SIPA1, TPD52L2, KCTD5, MTHFD2, STK11, ADCK2, PLP2, LRWD1, CSNK1G2, P2RX5, GATAD2A, DNAAF5, FDX2, PLIN3, MRPS34, RNF126, POFUT1, TMEM54, NME2, THOC6, BCL2L12, KHSRP, MRPL4, SYDE1, SESN2,
PLOD3, PLEKHM2, HSF1, RABL6, ULBP3, TRADD, HMGA1, CTDP1, ADRM1, LETM1, FAHD1, TNNT1, POLRMT, AC093616.4, ZNF668, GNPNAT1, LRRC8E, NDOR1, CARS1, DECR2, RHEBL1, SBF1, SEC61A1, DDX54, PLEKHH3,
NIBAN2, LASP1, VRK2, UAP1, MEX3D, TRIP10, PHGDH, ARHGEF10, PSMA7, DIAPH1, FAM120A, NIP7, GFER, TNFRSF12A, TOR4A, KRT18, ADCY3, RGL3, SLC25A1P5, GRK6, PFAS, ATP1B3, MDH2, PPARG, FOXA1,
LIME1, CCDC86, MTHFD1, ATL3, SPATC1L, EIF3I, MRPS24, RAB5IF, TCF3, PPP1CA, INO80E, SENP3-EIF4A1, NOP2, ALS2CL, C19orf48P, GCSAM, AIFM2, PSMD2, TONSL, BCAT2, ARFGAP1, ARHGEF1, RHOC, CDR2L, PHB1,
YKT6, PGAM5, TNK2, MARS1, MRPS15, RBCK1, ELF4, DAPK3, KMT5A, MRPS12, TK1, DDA1, IPO4, MICAL2, ALYREF, MRM3, CHAC1, GNA11, HROB, CHMP1A, TSR1, MYO19, FBXL6, CMTM1, REXO2,
RRS1, SNX9, E2F4, MAP7D3, YDJC, BYSL, TIMM22, FLNA, LMNB2, ABHD16B, EXOSC5, ZDHHC3, ARHGEF18, RNASEH1, CLPTM1L, PCNX3, HASPIN, NFKBIB, PLEKHN1, PKN3, SERPINB8, P4HB, CLCF1, CENPB, TRIP6

Transcription factor: ZNF598 (zinc finger protein 598, E3 ubiquitin ligase)
